Set: elafin
Species: Homo sapiens
Database: Harmonizome dataset GeneRIF Biological Term Annotations
Set type: biological term
Association: gene-biological term associations from literature-supported statements describing functions of genes
Measurement: association by literature curation

Genes (18):
- SYTL1 (synaptotagmin like 1)
- ELN (elastin)
- ELANE (elastase, neutrophil expressed)
- JUN (Jun proto-oncogene, AP-1 transcription factor subunit)
- CCL2 (C-C motif chemokine ligand 2)
- DEFB4A (defensin beta 4A)
- NFKB1 (nuclear factor kappa B subunit 1)
- FOXA2 (forkhead box A2)
- DUOXA2 (dual oxidase maturation factor 2)
- SLC6A14 (solute carrier family 6 member 14)
- MUC5AC (mucin 5AC, oligomeric mucus/gel-forming)
- TGM2 (transglutaminase 2)
- LOX (lysyl oxidase)
- WFDC12 (WAP four-disulfide core domain 12)
- ALDOB (aldolase, fructose-bisphosphate B)
- PI3 (peptidase inhibitor 3)
- SLPI (secretory leukocyte peptidase inhibitor)
- MST1 (macrophage stimulating 1)
